Skin-cd4-positive, Alpha-Beta Memory T Cell
Homo sapiens, Enrichr library Tabula Sapiens

Set type: marker genes of a cell type
Resource: https://tabula-sapiens-portal.ds.czbiohub.org/

Genes (100):
AREG, B2M, BTG1, CXCR4, EEF1A1, EIF1, FAU, FTH1, FTL, GAPDH, HLA-A, HLA-B, IL7R, MT-ATP6, MT-CO1, MT-CO2, MT-CO3, MT-CYB, MT-ND1, MT-ND2, MT-ND3, MT-ND4, NACA, PTMA, PTPRC,
RACK1, RPL10A, RPL11, RPL12, RPL13A, RPL14, RPL15, RPL18, RPL18A, RPL19, RPL21, RPL23A, RPL26, RPL27, RPL28, RPL29, RPL3, RPL30, RPL32, RPL34, RPL35, RPL35A, RPL36, RPL37, RPL37A,
RPL38, RPL39, RPL41, RPL5, RPL6, RPL7A, RPL8, RPL9, RPLP0, RPLP1, RPLP2, RPS10, RPS11, RPS13, RPS14, RPS15, RPS15A, RPS16, RPS18, RPS19, RPS2, RPS21, RPS23, RPS24, RPS25,
RPS26, RPS27, RPS27A, RPS28, RPS29, RPS3, RPS3A, RPS4X, RPS5, RPS6, RPS7, RPS8, RPS9, RPSA, SARAF, SRGN, TMSB10, TMSB4X, TPT1, TSC22D3, TXNIP, UBA52, VIM, ZFP36, ZFP36L2
